# TG(22:0/20:4(5Z,8Z,11Z,14Z)/20:5(5Z,8Z,11Z,14Z,17Z))

Organism: Homo sapiens
Source: Harmonizome dataset HMDB Metabolites of Enzymes
Set type: metabolite
Association: protein-metabolite associations by manual literature curation
Measurement: association by literature curation

Genes (34):
- APOA1 (apolipoprotein A1)
- APOA4 (apolipoprotein A4)
- APOA5 (apolipoprotein A5)
- APOB (apolipoprotein B)
- APOC3 (apolipoprotein C3)
- APOE (apolipoprotein E)
- CD36 (CD36 molecule (CD36 blood group))
- CEL (carboxyl ester lipase)
- CES1 (carboxylesterase 1)
- CETP (cholesteryl ester transfer protein)
- CPT1A (carnitine palmitoyltransferase 1A)
- CPT1B (carnitine palmitoyltransferase 1B)
- CPT2 (carnitine palmitoyltransferase 2)
- DGAT1 (diacylglycerol O-acyltransferase 1)
- DGAT2 (diacylglycerol O-acyltransferase 2)
- LIPA (lipase A, lysosomal acid type)
- LIPC (lipase C, hepatic type)
- LIPE (lipase E, hormone sensitive type)
- LIPF (lipase F, gastric type)
- LIPG (lipase G, endothelial type)
- LPL (lipoprotein lipase)
- MGLL (monoglyceride lipase)
- MOGAT1 (monoacylglycerol O-acyltransferase 1)
- MOGAT2 (monoacylglycerol O-acyltransferase 2)
- MOGAT3 (monoacylglycerol O-acyltransferase 3)
- MTTP (microsomal triglyceride transfer protein)
- P4HB (prolyl 4-hydroxylase subunit beta)
- PLB1 (phospholipase B1)
- PNLIP (pancreatic lipase)
- PNLIPRP1 (pancreatic lipase related protein 1)
- PNLIPRP2 (pancreatic lipase related protein 2 (gene/pseudogene))
- PNPLA3 (patatin like domain 3, 1-acylglycerol-3-phosphate O-acyltransferase)
- PNPLA4 (patatin like domain 4, phospholipase and triacylglycerol lipase)
- SLC27A1 (solute carrier family 27 member 1)

Link: http://www.hmdb.ca/metabolites/HMDB46752
